Organism: Caenorhabditis elegans
Source: Gene Ontology annotations
Aspect: biological process
Evidence codes: IGI genetic interaction; IMP mutant phenotype

Genes annotated directly (10):
- crt-1 (Calreticulin): involved in, IGI with vab-10 PMID:20153198
- egl-27 (Egg-laying defective protein 27;GATA-type domain-containing protein): involved in, IGI with vab-10 PMID:20153198
- hrpa-1 (Heterogeneous nuclear ribonucleoprotein A1): involved in, IGI with vab-10 PMID:20153198
- math-33 (Ubiquitin carboxyl-terminal hydrolase 7): involved in, IGI with vab-10 PMID:20153198
- ntl-9 (CCR4-NOT transcription complex subunit 9): involved in, IGI with vab-10 PMID:20153198
- pak-1 (Serine/threonine-protein kinase pak-1): involved in, IGI with vab-10 PMID:20153198
- pat-12 (Protein pat-12): involved in, IMP PMID:21130760
- pax-3 (Paired box protein 3 homolog): involved in, IGI with vab-10 PMID:20153198
- pig-1 (Maternal embryonic leucine zipper kinase): involved in, IGI with vab-10 PMID:20153198
- unc-52 (Basement membrane proteoglycan;Basement membrane-specific heparan sulfate proteoglycan core protein;Ig-like domain-containing protein): involved in, IGI with vab-10 PMID:20153198

GO term: hemidesmosome assembly
Assembly of hemidesmosomes, integrin-containing protein complexes that bind to laminin in the basal lamina. Hemidesmosomes form the contact between the basal surface of epithelial cells and the underlying basal lamina.
Identifier: GO:0031581
Parent terms: is a cell-substrate junction assembly
